Relations of Homo sapiens WFDC2 in MSigDB transcription factor motif sets, through Pathway Commons

WFDC2 has its expression controlled by ELK1; LEF1; MAZ; PBX1; SP1.